Organism: Homo sapiens
Source: Enrichr library DisGeNET
Set type: genes associated with a disease
Resource: https://www.disgenet.org

Genes (14):
BRD2 EGF EPHX1 GSTM1 MGMT MTHFR MTR NAA16 NAT1 NAT2 NQO1 RENBP SLC38A1 TP53

Gene set: Fast acetylator due to N-acetyltransferase enzyme variant
